# EEA1 (early endosome antigen 1)

Organism: Homo sapiens
Source: ChEA3 tissue library, breast
Content: genes co-expressed with the factor in samples of this tissue

Co-expressed genes (300):
TRIP11, GOLGA4, SCAF11, CEP290, BDP1, PPP1R12A, DYNC2H1, ROCK1, ATRX, RAD50, SLK, BOD1L1, GOLGB1, TPR, PRP4K, NIPBL, PHIP, PRPF40A, TGS1, DHX29, WASHC4, CHD9, NEMF, APC, ROCK2,
TMF1, RB1CC1, CLIP1, RIF1, TTC3, GCC2, BBX, CHD1, ARHGAP5, ANKRD26, CDC42BPA, UFL1, ARID4B, CUL5, LTN1, ITSN2, KIF21A, CEP350, CWF19L2, SKIC3, CASP8AP2, U2SURP, EIF3A, CSPP1, SETD2,
PBRM1, MAP9, RAB3GAP2, AKAP9, AKAP11, PHF20L1, MTDH, AC026348.1, BCLAF1, CRYBG3, PHF14, MORC3, PIK3C2A, ZC3H13, CAMSAP2, UPF2, SCAPER, DMXL1, OSBPL8, LARP1B, BAZ2B, PA2G4P4, BLTP1, UTP14C, TTC3P1,
DOP1A, AFF4, JMJD1C, NBPF14, BP-2189O9.2, SCYL2, ZNF106, PPIG, USP9X, LUZP1, LRRFIP1P1, NKTR, FCHO2, SBNO1, BPTF, CEP295, CCSER2, KIF5B, DNAJB14, BLTP3B, DST, UBR3, LNPEP, NBPF20, UBE3A,
SETX, KIDINS220, DIP2B, SLTM, ASCC3, CPLANE1, DHX36, CCDC150P1, KTN1, SMC6, OR7E128P, VEZT, MSH3, ANKHD1-EIF4EBP3, RFC1, SPTAN1, AGGF1, ZNF292, PHACTR2, BMS1P4, ESF1, ZNF236, SMC5, ZNF644, DENND4C,
ZNF148, KIF3A, ATR, MIS18BP1, BAZ1A, RUFY2, PHF3, SREK1, UBR1, BMPR2, IQGAP1, PDS5B, ANKHD1, TOPORS, PTPN13, ACAP2, HIPK3, AQR, HOMER1, EIF2AK4, PIBF1, CNTRL, RANBP2, NOL8, DNAJC13,
TM9SF3, WAPL, DPP8, ERCC6L2, RBM27, TCAF1, PRRC2C, PIK3CA, RO60, GALNT1, TAOK1, RNPC3, NF1, REV1, RBM41, BRD10, ARID2, NSRP1P1, ANKRD17, FER, ARFGEF1, CDK5RAP2, LMBRD2, ITSN1, VPS13C,
CENPE, BAZ1B, ICE1, SGMS2, AASDH, BTBD7, ANO6, MANEA, PKN2, KIF20B, PIKFYVE, TENM3, BIVM-ERCC5, ATP2B1, KIF27, NCOR1, AHCTF1, PTPN11, SPECC1L, SEL1L, FKTN, NBPF19, HECTD1, SMAD5, ERCC6,
MON2, AHI1, MFN1, ARID4A, SMARCAD1, SRPK2, MIB1, FRYL, REST, SLC38A2, ERBIN, DLG1, NOC3L, ANKRD11, NAA15, EPM2AIP1, RP11-449H3.3, ANKRD36, RAB18, TCERG1, ZNF518A, RP11-162G10.1, ODR4, APPL1, UTRN,
UACA, SNX13, KDM5A, WDFY3, DSP, UBXN4, TASOR, TRIP12, AP3B1, SDAD1, BP-21264C1.1, CCDC186, CCAR1, OFD1, TNPO1, GAPVD1, LRIG3, UBR2, ZNF654, ATP11B, EDEM3, VPS8, SYNE2, HELZ, SCAMP1,
KMT2A, RP11-102M11.1, CLOCK, DNM1L, AC023283.1, YTHDC2, ASXL2, RC3H2, RB1, RPGR, ECPAS, DICER1, CDCA4P4, RBM25, USP34, MAN2A1, DDX21, EIF4G3, ASH1L, HEATR5B, UBA6, MAGI3, PJA2, ATP13A3, TFRC,
LNPK, TMEM245, LRRC58, OPA1, TAOK3, NEK7, TTC14, CSNK1A1, VPS13A, AC006042.8, ZBTB44, AHNAK, USO1, LRBA, MARCHF7, TUT7, VPS13D, DYNC2I1, ZBED6, SMC3, AC009120.3, NDUFA9P1, INO80, ZNF281, UPF3AP3
